Organism: Homo sapiens
Source: Harmonizome dataset GWASdb SNP-Phenotype Associations
Set type: phenotype
Association: gene-phenotype associations by manual GWAS curation
Measurement: genetic association by data aggregation from genome-wide association and other genetic association studies

Genes (1637):
DLGAP5 LGALS3 FBXO34 ATG14 SOCS4 MAPK1IP1L WDHD1 TBPL2 GCH1 TLR1 TLR10 TLR6 ABO FAM114A1 WDR36 IL33R STAT6 TSLP IL1R1 IL18R1 IL36R TSBP1 LPP IL18RAP PVT1
PLCL1 SLC9A4 HLA-DRA EMSY HLA-DQB1 SAMD4A MICA NFATC2 GSDMB SMAD3 NFKBIL1 BTNL2 ORMDL3 NOTCH4 BOLL IL33 IKZF3 ADAD1 IL2 ZPBP2 ATP6V1G2 DDX39B BLTP1 LINC00299 TPD52L3
TTC6 RFTN2 CLEC16A PEX14 LRRC32 PBX2 LRRC3C HSPD1 MOB4 HCG23 IL13 SF3B1 GSDMA IL2RA CAMK4 GLDC RANGAP1 ITPR3 ZC3H7B IL21 KIF1B AGPAT1 NPAS3 ELL BAG6
MIPOL1 RBFOX3 CCHCR1 GPSM3 C6orf15 TCF19 PPT2 FAF1 HSPE1-MOB4 ANKRD44 SSBP4 DDX6 ISYNA1 SKIC2 LTA MED24 TM6SF1 IL4R RORA ANAPC1 ANO10 PIBF1 DENND5B IL21R ACKR1
THRA KCNIP4 NRROS RAC1 GSAP JAZF1-AS1 UBAC2 BNC1 UNC5C SFSWAP AKIRIN2 JAZF1 CREB5 LTK WIZ AKAP8L WWOX NRG3 BACH2 VARS1 AHCYL2 DAGLB HIVEP3 SORCS2 SIK2
AKAP8 SH2B3 HIPK3 HDGFL3 HLA-C RELL1 DISC1 TMEM59L KLHL26 SOX6 LOC100506422 TOMM40 EHMT2 PTPRC LRP2 IKZF2 TPST2 ZAN HLA-DPA1 LOC100506127 POU2AF1 ATP8B2 HLA-DOA ATXN2 TSNAX
PRDM16 NRXN1 HS3ST4 TSNAX-DISC1 MBD5 HS6ST3 NDFIP1 PRRT1 WWC1 C2 RNASET2 PKP4 ORAI2 PGD PDE4B EGFL8 RNF5 PAMR1 PRUNE2 ITPKA HLA-DQA1 HLA-DOB BRD3 NEGR1 BICC1
ATAT1 HDAC11 DSCAM GUCY2EP CDKAL1 RERE POU5F1 MAMDC4 COL11A2 TRAF3 GFRAL CHADL ESR1 KIRREL3 VWA8 EDF1 HECTD4 TMPRSS15 MYO9B CXCR5 PSORS1C1 L3MBTL2 MDC1 TEX41 SUFU
EP300 COL5A1 LAYN TMEM232 GLB1 CD9 TM9SF2 TENM4 ZBTB38 UST PEBP4 HCG22 NAALADL2 OR5H2 UBTF MUC5B EIF2AK4 PRICKLE1 MRPS27 TAFA5 UBE4B ITGB8 GABBR2 HLA-DPB1 DDX43
NKAIN2 RTF1 AGER IL7R FGF14 GAB2 SRRM4 USP35 MACROD2 CORT TNFRSF10A IMPA2 COL24A1 TAP2 HSPA1L TNXB IL23R ST6GAL1 STAT4 HYDIN LACC1 ARID5B CSMD1 HPR GGT1
MSH5 PTPRD NCR3 GTF2I GTF2H4 CFB TNPO3 ASTN2 RBFOX1 GLIS3 HLA-B RPL22L1 IPO8 HCP5 LNPEP IKZF1 ELOVL2 GPX2 TNFRSF13B CRHR1 EPDR1 CDH13 ACOXL MICB ROBO2
GPATCH4 ITGA4 IRF8 RYR2 TMEM229B LRRC4C PROC FCER1A MUC22 SMC1B ERAP1 CNTNAP2 CCND3 BLK LUC7L SGCZ DAB1 ATG16L1 CARINH SLC22A12 CCDC122 NRXN2 PRRC2A LIPC ASIC2
PDE4D SCHIP1 TNFSF15 PDZD2 HLA-DQB2 SMG7 ABI3BP ENTPD3 SNAPC4 NOD2 SLC2A9 FOXP1 AKAP6 SYNE2 PCDH15 SPRED2 CNTNAP5 ETS1 NAV2 CDK6 CTNNA2 SP140 SOX5 KCTD10 TNFAIP3
ERGIC1 FAS MAGI2 ELMO1 GAS7 MED4 TMPRSS6 GOLGB1 WDFY4 UBE2L3 MGAT3 SLC8A1 KCNQ5 CNTN5 CSMD2 DOCK2 SYN3 FGD6 ESRRG CACNA2D3 ITGAM GPC5 DLGAP1 XYLT1 ALPL
POLR1HASP DLG2 SNORD48 HECW1 POU6F2 CTIF SBF2 DNAAF10 PTPRT PSD3 PSMD3 CA10 TTC7A SLC9A2 LRP1B GCKR SDK2 SMARCB1 DYNC2H1 TBC1D22A CCSER1 PHACTR2 CADPS GFRA1 SLC14A2
MUCL3 PLCB1 IL10 FRMD4A CDSN B4GALT1 ANK3 RAD50 VRK3 PLCG2 CRP LST1 G6PD ERC2 LYN SLCO1B1 PCNX2 RASGRP3 GEN1 NDUFA13 PPP1R12B PRKN TMEM132D FILIP1 PEX6
CDH4 CD80 PRKG1 SLC39A11 NTM IRF4 SNCA NCK2 VARS2 GNB1L GPC6 IL2RB TTK SLC16A9 HS3ST2 JAK2 SLF2 KCNMB2 TENM2 AIF1 ATF6B RPS6KA2 FAM20A PCSK6 AAA1
AKNAD1 GRM7 PCDH9 NTNG1 GLI3 EYS RYR3 HFE AGBL1 CTNND2 IFI16 DGKB MCPH1 EIF3E CRIM1 SLIT3 PARD3B TNS3 CHODL ANO2 THRB ERBB4 UNC13C JAKMIP1 RBM39
TRIM26 THSD4 ABCC3 ALK ERG PDSS2 MAGI1 PRNP NRCAM AHI1-DT RAMP1 MRPS17 GPR65 DCC DNER SHLD1 ABCG1 CNTN4 SPTLC3 LRMDA TNF ATF3 FOXN3 PDE1C HSD17B12
SORBS2 RCL1 ATP6V1G2-DDX39B PKD2L1 TGM5 PRKCE MYO10 EGFR EBF1 TMCO4 EPHA5 DNMT3B KDM4C PLXDC2 IQGAP2 SPTA1 DYNC1I1 GRIN2B GPR19 CLDN10 SNTG1 ABCA7 FSTL5 PPP2R2C HCG18
SCUBE1 KIAA1328 COL22A1 THSD7A PTPRM EEF1D HLA-F-AS1 APOBEC3B ATF6 RIPK2 CEBPE FAM162A WNK1 PDE11A SLC22A23 EPB41L2 CDH23 BCAT2 ARHGAP15 GRM5 CALN1 DPYD LAMA2 LOC100505718 PTPRJ
MB21D2 ZNF827 NMRAL1 CACNA1C SCARA5 DNAH14 NKX2-3 LOC100506023 PNPLA3 RAB31 PSORS1C3 NELL1 DACH1 SLC24A3 DAGLA MSH3 LOC100129620 ARHGDIB NDUFV3 KAZN ALPK3 CHD2 ADAMTS18 LEF1 BCAS3
BAK1 ANXA11 RNF220 ARHGEF28 FLNB TNFSF13 FHIT DOCK4 MOG XPO7 GPLD1 ZNF804B XKR6 CFAP45 GPR158 RPS11 NCOR2 ARHGAP18 CACNA1I ATXN1 GPR161 DDC DPP10 LPCAT1 INTS9
LTBP1 STXBP5 TAGAP GREM2 SHISA6 PLA2G4C CELF3 TMEM128 ST6GALNAC3 CACNA1E CALHM2 PDCD11 GALNT14 HCG9 PYGM GRIN2A TMEM131L DDR1 ERCC3 TERT RAB23 MICAL2 OLFML2B MRPL14 BMPER
LHPP HCG27 SSR1 MIR100HG SLC22A4 ABCC4 ULK4 DOCK7 BANK1 GEMIN4 TLCD3A RSU1 SAMM50 BBS2 NFATC1 ELL2 FGD4 DYRK1A MUC21 SEMA5A ITGB5 NBEA FCGR2A EGFLAM PSORS1C2
MTUS2 CERS5 UBASH3A GAS2 PYHIN1 KANK1 GATAD2A WHR1 MS4A6A CPNE8 C6orf47 OCA2 DNAH5 LBP GATA3 BRD2 ABHD16A KIRREL1 TNS1 TRPV4 MAST4 IFI44L CHN2 SLIT1 ANKIB1
ARMC9 NCKAP5 TACR3 FRMD6 EPS8L2 PTPRN2 MAPK4 EBI3 MSI2 MAML2 TNIP1 UPP2 FAM135B MYO1D FADS1 IRAK2 NTRK3 LINGO2 PPP2R2B ZMIZ1 FCRL5 TAF1B SEZ6L LCP1 CDC42BPA
TMEM156 PAK5 PTGER3 DUXA LDB2 RABGAP1L SGCB TNR VSIG8 BSPRY CPEB4 ARHGAP44 TNFRSF1A LDLRAD3 MALRD1 COL14A1 CHI3L1 ABCG2 CPQ BEST3 LHFPL6 LRRC66 CLRN2 ASH1L GRIK2
ZNF423 CDH11 ALDH1L2 ABCA1 MBNL1 EMC8 ZNF385D RABEP1 ABCF2 MCOLN2 PLCB4 ZSCAN31 RDH10 C1orf115 GRIK1 ANKFN1 CARD8 CPA6 SGMS1 GNA14 CRB1 ADARB2 PRKCQ AGBL4 BMPR1B
GNAL RPTOR AUTS2 EHD4 TYR CD1E KIF6 RNF39 CELF2 SEPHS1 GRK5 GRB10 EIF4E3 ERC1 RELN AKAP13 SPATA13 DAB2IP TSPAN5 KCNJ3 ATPAF1 SLC22A5 PUS10 AGAP1 RIMBP2
TMPRSS4 LVRN AIG1 SHISA9 SLC30A8 ODF2L N4BP2 SYNPR IPO7 CDK14 CRBN SBF1 FBLN1 ARHGAP31 CDKN2A LOC284395 BRCA1 KLF12 RAB5C PRKD1 KSR2 KALRN DENND1A PRTG LRRC8B
KCND3 ITGB2 TACR1 ARHGAP26 SETBP1 NOS1AP CEP43 SLC13A1 MST1 BLTP3A CLIC5 ANKS1B PRCP GALNTL6 KIF26B WDR72 PPFIA2 ADCY10 MAD1L1 RAB14 ADAMTS12 ANTXR1 HIP1 COL19A1 IMMP2L
LINC00486 KYNU GP1BA SLC25A21 NALF1 SLC4A4 USP13 UROS RIN3 LOC284294 NMNAT2 POLR1H BCL2 EPS15L1 ARHGEF19 WNT3 FMN2 LOC400794 CNTRL NCOA4 ITGA11 MARCHF8 SPEF2 MATN2 HPSE2
SLC19A4P CDKN1B CTSH SLC7A8 MAP3K1 PRR16 EIF2AK1 ANO3 STAT3 LINC00578 CDH17 DCTN5 ILRUN ZNF536 CADM3 CAMKMT CFAP61 TTC21A PIP4K2A WDR27 SOCS6 ETV3L DAPK1 FCRL3 CYP2C8
XKR4 FTCDNL1 OSBP2 ULK3 LRIG1 JAKMIP3 AVEN PACRG ACO1 SLC15A4 NFASC PIGF ENTPD1 SPRYD4 PACSIN2 PTGR1 LRRTM4 ATP8B1 RUNX1 SORBS1 ITGB3 CRYL1 WLS SMG6 ATG2B
C2CD2 SLCO3A1 ITGAX RFT1 GRIA1 HMGXB3 LOC728989 EFCAB6 ATP6V1G3 MGC27382 HDLBP CLASP2 SGK1 TRIM31 SFTA2 ANGPT1 ALDH9A1 TIMP2 CDH12 PXK THPO DAP3 CPEB1 GPM6A MEF2D
PARVB DOT1L SNTG2 VAV3 DENND1C THSD7B NCAPH2 GRIA4 P4HA3 PDZRN4 CFH HSF2BP TMEM129 ZNF207 ST8SIA6 NSMAF AHRR MACC1 PXYLP1 GAK CPS1 STYK1 KIAA0319L MKX CDK2
ARHGEF15 DCHS2 TOM1 TRPM3 STARD13 MDGA2 CASC15 RNF175 SMG1 WDR25 SEMA3E DCLK1 ETV6 SEC16A NACC2 PRKAG2 CASR ATP8A1 MSTO2P ADAM23 FGF12 TMTC1 STARD3 UBA6 CTNNA3
DPY19L1P1 PTBP3 ATG10 ZNF486 LOC100287329 DUSP14 ABLIM1 KIAA0825 NOS2 C12orf42 ANO4 PMS1 CMAHP CAMTA1 SORCS1 FCRL1 FGGY SMAD6 NALCN CDHR3 C13orf42 VEPH1 TBC1D7 HUNK DOK6
PTPN2 PHRF1 SHC1 MNAT1 STIMATE-MUSTN1 CIITA COL4A2 PARD3 PLXNA4 LARGE1 RALYL SLC8A3 AKAP12 PDE6C POLE4 UTP6 CRPPA CCDC102B CD5L KIF24 FAM167A-AS1 ADAM12 SPAG16 RBMS1 ZNF365
TEX2 TRHDE SLC12A9 ARB2A RASSF5 SLC2A12 HDAC4 TECPR1 PAG1 IGFLR1 FARS2 RAB10 LOC100287651 PRKCH USH2A CDYL2 NRDE2 ME3 LRRC18 SMARCA4 OTUD7A MTSS1 C9orf153 TBC1D14 NLRC4
SLC30A6 PTPRE GNPTAB MAMLD1 TIMELESS TIMM23 PRKCZ NAV1 TRAF5 ZFPM2 RD3 PTGFR UNC79 TEKTL1 LOC643542 HNMT IFIH1 DARS1 ZNF473 LINC01194 UMODL1 ABCA10 ALDH2 FOXJ3 INSC
DYSF ANK2 ITGAL GABRB1 PTPRR CACNA2D1 MAP2 MORC1 ASB3 LOC100130357 KMT5B FER1L6 CADM2 GPX6 SNX7 LY86-AS1 CXCR6 DCAF4 ITLN1 KLRC4 ZNF91 LIMCH1 CCDC3 ZDHHC2 ARHGEF10
IL40 P2RX7 FHDC1 LOC100128988 ZFP3 AOX2P EFCAB14 SHCBP1 SFMBT2 TTC27 ANXA6 ITPR2 LINC01551 TRPV2 DNAH11 GALNT10 ITPR1 OR52E4 CDHR2 MICAL3 DNHD1 CENPO PADI3 CLU HIGD1C
ABCC8 ZNF385B PCDH7 GPANK1 OSBPL1A N4BP1 WHRN TMEM221 SPMIP2 TAMM41 FIG4 FBXO11 ADGB SUPT3H BARX2 ATG3 KCNH6 BCAT1 TRIM44 CHST11 CAMK2D DNMT3A PROM1 KHDRBS3 DEPTOR
RSPO2 PREX2 IPCEF1 SLC6A17 LOC729911 EFCAB11 MICU1 THBS4 MDN1 PDE9A ENPP5 ALPK2 PEAR1 LINC00469 ACAP1 NRG1 NAALAD2 ICOSLG FARP2 C3 APP CYFIP2 SCNN1A KIF13B RGS22
RTN4RL1 UBAP2L PCP4 FKBPL PCM1 KIAA1671 SNRNP70 ZFHX3 TMEM132C MRPL52 AKAP9 LTB DIAPH3 TBX1 ASB2 ENTREP2 SCAMP2 NTNG2 LOC339166 SDK1 RASGRF2 LPAR1 ARHGEF18 GRIK4 TAPBPL
PPAT GPX5 NHERF1 RCHY1 VWF ACTR3 HBA1 PRMT8 DENND4A TNFRSF18 MMEL1 TMEM79 CASP8 COL4A4 HNF1A DIRC3 VMP1 IGF1R SYNDIG1 MBOAT1 SLC29A1 NRXN3 AGR2 ARSB CDCA7L
COX7B2 CHMP2B TNRC18 IRF2 QRSL1 ADARB1 RGSL1 ABL1 TRAPPC8 C10orf90 SCAI PKHD1 LUZP2 PLEKHD1 EPHA4 SOX2-OT PROCR PRKD2 PREP C9orf72 GSTM3 FGF1 NUP93 LINC02389 USF1
KAT6B GLCCI1 ADGRA2 COPZ1 MTHFD1 DRD2 UBR3 DDAH1 FTO MPPED2 NGFR TUSC3 NAT9 SLC9A9 KCNB2 WNT7A CSF1R MYH11 CARM1 TFCP2L1 BRAP TRPM8 ZNF582 MYRIP SEC13
LOC100128554 MTPAP ZNF608 STRN MMP14 ACSL3 IRF5 GNG4 TAF8 ATXN3 RASGRP1 STPG4 EOGT OR6N1 C19orf38 MDH1 GABRB3 ATF5 RDX ICOS RORC TMC2 EYA2 PDGFC FRAS1
CBY2 PLCXD3 TTC3 ARID1B NCAM2 BTRC CDH2 PHF24 TEK HK1 SETX GFRA2 TPRG1 YWHAZ RFX2 CRYAB PYGL MTHFD2L RBPJ PREPL SAXO1 RPGRIP1 FCAMR C11orf21 PKN1
GABRA4 CPVL FAM219B MPI FAM13C BMPR2 MORN1 ZFHX4 NRDC RBM18 ARHGAP17 EEF1G PLEKHA8P1 AFF1 PLEK LPIN2 ZFTRAF1 FOXH1 USP28 ANLN TRIM21 UTRN CELF4 MCU PRTFDC1
MYOM2 PGAP3 FAM149A FYCO1 EFCAB13 FBXL2 CD2AP PAFAH1B1 GLRA3 ZNF559 ZFYVE19 TP63 PHEX MEX3C C10orf88 SCD5 PLSCR4 TNNT3 MEIS2 RCVRN UGT1A1 DOCK10 SLC35D4 DPEP1 RMDN2
ATRN LAMB1 ZHX2 ELF1 STXBP6 ARHGAP10 BCO2 DNAH17 NELFE UQCC2 ALDH7A1 IQCB1 ARAP2 RAI14 NBAS CPNE4 YIPF7 NTRK1 GTF2H1 ACLY NCAPD2 TAFA1 CPM CYRIB APBB2
AK5 RANBP3L SRC STK32B ATP1A2 ZSWIM5 SPRYD7 CXCL2 SPTBN1 ZFYVE1 LIN52 UQCC5 QPCT HECW2 ROR1 L3HYPDH CLSTN2 SPTLC2 KDM4D ALAD UBASH3B AGBL3 SGCD LOC100506403 IL6R
IRAK4 CREBL2 SPOCK1 PRPF6 PLGRKT TAX1BP1 HMBOX1 PCLO PLS1 KMO HK2 OPCML PKD1L2 FGF6 SLC2A13 KHNYN TYW1 TTC24 VASP WNT2 SPIRE1 SLC38A10 SLC15A1 ATP2B4 FBXW8
PRH1-PRR4 SLC38A9 GALNT17 CCDC174 NDUFAF2 RBMS3 HAVCR1 COL13A1 UBE2QL1 TEKT5 PARP9 POC1B GCK TYMP RECK CDKN2B-AS1 TESPA1 RNF32 SLC25A16 POLR1A ODAD2 NTN1 MSRA SPG7 TSEN2
APOM ABHD12 CCDC162P PITPNC1 LRGUK FCRL2 FOCAD CNPY4 PID1 C6 MS4A10 KPNA1 ZDHHC21 TRIM9 CEP89 COL28A1 GFRA3 MAN1C1 PKHD1L1 GYS2 EFL1 INPP1 GALNT18 SNX31 KIAA1217
RAB6B GAB1 MCTP1 SEC31A PAQR5 AIM2 MEIOB MAP1LC3B2 PSAP ASPA IL12RB2 KLHL23 OTUB1 PPIL3 ZBTB7B CACNB2 NDUFB6 TENM1 DNAH3 PTCHD1 DIP2C MCM3AP C21orf91-OT1 STYXL1 CARMIL1
ERBB2 HCG26 DDR2 SUPT20H ATG5 LY6G5B GNL1 SV2B FLCN ARHGEF11 SRPX NCSTN TFR2 CETP PM20D2 HSPBAP1 APCDD1L WDR35 EEF1AKMT3 ICA1 CENATAC RSPO4 KIDINS220 ALG5 SLC6A20
FXR2 DENND1B SAMD9L CENPQ RPA2 ZNF117 LAMB4 PTPN1 CD247 RIT1 DNAAF9 TTI2 TCAP SSBP3 CD84 ADTRP SLC7A7 ANKS1A COL1A2 KLHL5 UBE2D2 MX1 BAZ1B GOLGA3 DNAJC6
FKBP6 GABARAPL2 TESK2 NEDD4L TIAM1 ABHD10 FCRL4 ZNF148 MECOM PRKAA2 SENP3 ZNF230 EGF CEP131 FADS3 PPP1CB KCNH5 OR12D3 SH2D3A MMP26 SLC4A5 FOXP2 ZSCAN26 ADAR ZNF112
SRP9 SP4 CGGBP1 DGKI LAMC2 ARMC3 ATP1A4 HLA-A FER1L4 RHOQ BTBD8 LINC00305 TRERF1 FCRLA LRP1 NUF2 ATRNL1 CLRN1-AS1 RALGAPA2 TRA2A SLC26A11 CDKL1 CHRNA2 BICRA RASAL2
GALP ZBTB39 FAM171B GRB2 KCNJ10 LRP2BP LOC284837 HTR2A SURF4 BOC ABHD17C GRM8 TYMS CCDC62 C4orf33 LOC100129636 SLC26A7 GPSM2 MTX3 SOCS5 ENTPD6 TRIM5 MYH7B WWP2 VAV2
NEIL2 MCM8 STAB2 CYP7B1 ADAMTS20 IL5RA TRIM10 EPAS1 CLCA1 CCDC81 LRRC71 ZBTB25

Gene list: abnormality of the immune system
An abnormality of the immune system. (Human Phenotype Ontology, HP_0002715)
Link: http://jjwanglab.org/gwasdb/gwasdb2/gwasdb2/go_trait/HP:0002715
